# Nucleus of the brachium of the inferior colliculus

Organism: Mus musculus
Source: Enrichr library Allen Brain Atlas
Set type: genes expressed above or below the brain average in a brain structure
Resource: http://www.brain-map.org/

Up-regulated or higher (301):
Grp, Aadac, Abca9, Abcc8, Ackr5, Acot8, Acsm5, Adamtsl1, Adcy10, Adcy7, Adgrf4, Arhgap28, Arhgap30, Arhgap6, Arr3, Arsi, Asf1a, Atp2c1, Atp2c2, Baiap2l1, Barx1, Bcas1, Bche, Bmp2, Bnipl,
Bst1, Btc, Btnl2, C10ORF82, C15ORF40, C16ORF70, C3ORF67, C5ORF46, C7ORF62, Calcrl, Camsap1, Caprin2, Cavin4, Ccdc182, Ccl20, Ccn1, Ccr2, Ccr8, Cd300a, Cdh19, Cel, Chsy1, Cip2a, Ckmt2, Cnot6,
Col1a1, Col1a2, Col4a6, Colec12, Cop1, Cops7b, Cp, CSHL1, Cst8, Ctrc, Cxcl12, Cysltr2, Cytl1, Ddx4, Diaph3, Dkk1, Dmrt1, Dnajc19, Dnlz, Dpy19l2, Dpy19l4, Dsg4, Edn1, Efemp1, Efna2,
Eif3l, Ell3, Eng, Eras, Fam110c, Fam180a, Fam47c, Fbln1, Fbn1, Fcgrt, Fgf21, Fignl1, Foxc1, Foxd1, Fpr2, Fyco1, Gata3, Gbp6, Gcm1, Ggn, Gjb6, Gli2, Gli3, Gnat1, Golph3l,
Gpr119, Gpr141, Gpr15, Gpr33, Grn, Grxcr1, Gys2, Has1, Hdac10, Hephl1, Hes3, Higd1c, Hormad1, Hp, Hpgd, Iapp, Icos, Igf2, Ikzf4, Il10, Il10ra, Il12rb2, Il18r1, Il1r1, Il1rl1,
Ildr1, Irf7, Itgb7, Itm2a, Kcnk7, KIAA1751, Kif15, Klk10, Knl1, Krt8, Lat, Nrl, Lcn6, Lgals4, LOC102723899, Lrig3, Lrrc19, Lrrc39, Lyl1, Mad2l1, Magee2, Mbtd1, Mfng, Micall2, Mos,
Mpped2, Mrc1, Ms4a8a, Mustn1, Myl2, Myl9, Myom1, Nat8, Nfkbil1, Nfyc, Nid1, Nid2, Nlrp4e, Nod2, Notch3, Nr1h3, Nr1h4, Nr2e3, Nt5c2, Nt5e, Nxnl2, Nxt2, Nyx, Or1m1, Or2t1,
Or4d5, Or4q3, Or51a7, Or51d1, Or52i2, OR8H1, Otop3, Ovca2, Pabpc4l, Palld, Pask, Pax3, Pcsk4, Pgm5, Phex, Pigh, Pkia, Plekhg1, Ppp1r3a, Ppp1r42, Ppp2r5d, Prdm6, Prf1, Prmt7, Pros1,
Prrg4, Ptger4, Pth2r, Ptprt, Rab33b, Rad9b, Rasl10a, Rasl12, Reep3, Ripk1, Rnase9, Rnf135, Rpp40, Rps27l, Sap18, Cd36, Sdr9c7, Selenbp1, Sema3f, Septin10, Serpinb12, Serpinb13, Serpinh1, Slc13a3, Slc15a1,
Slc16a12, Slc22a13, SLC22A25, Slc22a8, Slc24a1, Slc25a45, Slc29a1, Slc2a4, Slc2a9, Slc30a1, Slc38a11, Slc43a1, Slc6a13, Slc6a20b, Slc7a11, Slitrk6, Smoc1, Sntg2, Snx4, Socs4, Sparc, Spint4, Srgap1, Stk33, Stoml3,
Stx19, Styk1, Susd5, Syap1, Sypl2, Tacc3, Tcf7l2, Tchhl1, Teddm1a, Tgfb1, Tgif2, Thoc1, Tifa, Tktl2, Tmc7, Tmem171, Tmem181a, Tmem240, Tmem41a, Tmem61, Tmem82, Tmprss11d, Tnfsf18, Tnnt1, Trim68,
Tspo2, Tspoap1, Ube2l6, Ugt1a1, Ugt3a1, Unc13c, Unc45b, Vps18, Vsig2, Vsig8, Vtn, Vwf, Wdr38, Wdsub1, Wipf1, Wnt3a, Wtip, Ybey, Zbtb6, Zc3h7b, Zfp580, Zfp691, Zfp711, ZNF35, ZNF778,
Zp3

Down-regulated or lower (300):
Nrg4, Ndufa7, Rpl30, Ostm1, Dnajb4, Tpp2, Rad18, Cep295nl, Ffar2, Babam2, Gimap4, Veph1, Calr3, Msh4, Birc5, Cxcl3, Npb, Phb1, Bpnt2, Ift81, Itfg2, Pak1ip1, Ankrd39, Wnt8a, Prkar2a,
Fam53c, Pdcd6, Tada2b, Lin28b, Bckdk, Ebi3, Rassf2, Psmd13, Gins1, Mrps2, Slc22a23, Usp5, Abca2, Aaas, Psmg2, Mrps23, LOC100129361, Drc2, Zfp385b, Kif5c, Tnpo1, Ift27, Snx13, Nme2, Panx1,
Lsm3, Agap1, Pla2g6, Anks3, Dvl3, C22ORF23, Tspan15, Lrrc8d, Nrbp1, Mfsd12, Ptrh2, Xirp2, ZNF208, Ubxn6, Mcm3ap, E2f3, Limk2, C15ORF57, C1ORF74, Folr2, Nme5, Cln6, Csnk1g2, Dusp9, Casc3,
Tlx2, Aarsd1, Dpp8, Cela2a, Myo10, Drc7, Snrnp35, Golga5, Or4n5, Slc7a5, Uck1, Msl1, Ppp1r2, Srgap3, Srebf2, Auh, Kdm4d, Bbs7, Smu1, TAS2R16, Hsd17b10, Cyth1, Mettl9, Eppk1, Htt,
Trim39, Elovl6, Me2, Eeig1, Atg16l1, Onecut2, Rev3l, Itgb1bp1, Mob3a, Mgam, Top2b, Ndufaf1, Gtse1, Fhad1, Fastkd2, B3gat3, Cspp1, Pfkfb3, Cpne1, Stard3nl, Zfp579, TAS2R41, Ralb, Prpf18, Srd5a3,
Plekhm1, Ebpl, Irf8, Tmed3, Slc5a1, Kctd20, Krtcap2, Mgarp, Tor2a, Ccdc86, Tigd2, Dand5, Akr1b1, Etfdh, Slc25a36, Megf8, Morn1, Ripk3, Exoc7, Ly6g6c, Gc, Prmt3, Gatad1, TNFRSF10A, Gucy1b1,
Chrna2, Ccdc97, Prok2, Acbd4, Mier2, Gabarap, Srsf11, Ankrd61, E2f6, Dnajb7, Cpne3, Mrpl9, Arid1a, Eef1e1, Slc10a1, Lgr5, Psma5, C2ORF42, Golgb1, Krt17, Apom, Capn3, Spred3, Grem1, Mrpl37,
Snrpd3, Zfp628, Sirt4, Acp1, Ppcdc, Mphosph9, Ark2c, Efhd2, Lpcat1, Slc35f4, Zfp879, Pcyt1b, Cmpk1, Cables1, Purg, Msh2, Tonsl, Socs5, Polr2a, Lmf1, Alpk2, Ankrd13d, Slc20a1, Retreg1, Wdr74,
Mrpl21, Cyb561d2, Ube2q2, Mrps18b, Tmco6, Liph, Srl, Isg15, Lipc, Mospd2, Usp47, Snrpb2, Pigf, Tmem65, Vps29, Minar1, Hpcal1, Bean1, Mier3, Ube3c, Entpd5, Tigd3, Ddx47, Yars2, Bbs5,
Crybg2, Pycr2, P2ry14, Tmem185a, Mmp7, Depdc7, Pnpo, Fbxo44, Pigk, Mrpl12, Ddx18, Actbl2, Rpl35, Sec24c, Nanos2, Trarg1, Lsm10, Rida, Apbb1, Hoxb13, Hsd3b2, Syce1, Ttc27, Ube2d3, Slc35b1,
Med18, Fpgs, Dram1, Idua, Ipo5, Usp9x, Traf5, Cul4b, Arid3a, Efna5, Prss50, Cep120, Fig4, Nit2, Rbbp9, Ccndbp1, Fabp3, Epm2a, Rb1cc1, Thoc5, Fcf1, Mettl14, C20ORF194, Tmc4, Tmem121,
Rala, Ghrh, Hmgxb3, Uso1, Zc3h8, Dnajb14, Rrp12, Onecut1, Galnt2, Grhl2, Tigd4, Tmem209, Acly, Xkr6, Cdc37l1, Cryba4, Riox2, Mto1, Tcp11l1, Specc1l, Fndc5, Exosc4, Septin3, Dld, Nt5dc1
